Organism: Mus musculus
Source: MSigDB 2026.2.Mm, Mammalian Phenotype Ontology

Members (7):
Ackr3 Egfr Kl Mgp Notch1 Rbpj Spp1

Gene set: MP_CALCIFIED_AORTIC_VALVE
pathologic deposition of calcium salts in the aortic valve
Exact source: MP:0006116
